Gene list: AM38
Species: Homo sapiens
Database: Harmonizome dataset Achilles Cell Line Gene Essentiality Profiles
Set type: cell line
Association: gene-cell line associations by sensitivity of cell line to gene knockdown
Measurement: relative cell proliferation

Increased fitness (238):
EIF2B2, AFG3L1P, DIDO1, TRIM25, NUTF2, ARHGAP15, VSX2, RAP1GDS1, ST6GALNAC6, HAAO, NCLN, ERBB3, PNP, PKN3, ZNF48, ZNF460, KRTAP23-1, ZSCAN20, KRT12, UCK2, TP53, GAL3ST4, LRFN1, PIAS4, NIN,
ANOS1, EGFL7, H3-5, USP17L1, RPS6KL1, YWHAB, H2AC15, HCFC2, CSNK2B, FBXW11, DLG4, NSD3, HTT, ERCC6, ZNF568, RALBP1, CYSLTR1, PKN1, CTAGE1, NRIP3, ZNF560, SNRPA1, FCRLA, SOHLH1, SERHL,
ZKSCAN1, H2AC17, PSMC3, RANBP1, PCDHGC3, ZNF334, SNRPD1, OLIG3, EGR2, GBX2, MVD, MGMT, ALX4, BST2, CELA2B, BACH1, PRDM1, ROGDI, CYP27C1, GBX1, MAPKAP1, BPTF, RUFY1, OGG1, NME1,
GH1, SYT15, OR2L13, TRIM48, ADPRHL1, MAP6, SOD3, MMP8, TRPM3, SLC28A3, AQP12A, AATF, NFKBIA, ARPC1B, NEDD4, OTUD7B, GDF11, CNTFR, FGF3, RNF24, CCT2, RBM22, TRIM49, MTREX, ERH,
HLA-DRB1, S1PR3, POLR2B, USP17L5, PARP10, LAMP1, ZNF500, POLD4, RABEP1, FOXR1, ASH2L, CAPZB, PFDN1, MPG, OR2T12, NPC2, RPS6KB1, JMJD6, WARS1, MCM2, COX4I1, EGLN2, ATP1A3, SPTBN4, KLHL9,
SGPL1, MAP7D1, HBD, SF3B3, ZFP37, PSEN1, OGT, RBP5, KIF17, GTF2A1, MKRN3, KAT5, PAX8, HNRNPK, RHD, SNU13, CTSH, LYN, C8A, ADAR, ACACA, CNNM4, SGPP2, KRT28, RSPO3,
GGT3P, POLR1F, CCNB1, HPD, PDE7B, KCNB2, GSTP1, EFHC1, KRTAP10-5, HSPD1, PARP1, IMPACT, TP73, H1-9P, RNF141, CHST1, CD200R1, PDE6C, GPR83, ELOB, RHOV, WWOX, COL4A2, PPFIA3, MED26,
IGF2, ZC3H13, SERHL2, MGAT3, DCTN4, VARS1, PTGS1, DNAI1, HLA-DRB5, MAP3K21, IL12RB1, RHOJ, CD207, EEF2, MTMR14, RNF149, RNF19B, WNT9B, TBC1D8, ABCB7, FREM1, KRT79, DNAJC16, GUK1, CNP,
TLR6, GSDME, CHRNG, PSMC6, CDH3, NHERF2, DHX16, CYBRD1, MC4R, ZBTB22, ATP6V1D, SIRT4, CBX7, MYLIP, PHKA1, GJA3, COPZ1, CCNK, TECTA, MAN2A1, TCEA3, FOXP2, EFCAB11, PRSS2, POFUT2,
DR1, GPR146, PRPF8, RNF20, RPL5, SPR, TRIM33, INTS3, DHH, ASAH2, TMEM94, GBA2, CRK

Decreased fitness (174):
RTEL1-TNFRSF6B, CYP2R1, MAT2B, SCN5A, ADAMTS1, FAT4, LYRM2, MAPKBP1, NUDT9, NAT8, DGKH, UBR1, FXR2, THBS3, CD274, CD34, SLC4A5, NUAK1, CBLB, OPN5, NOG, SRPRA, ZBTB26, FAF1, IRF9,
ANK3, ZNF333, ENTPD2, DHFR, ZNF792, ZNF860, TUBA3C, SLC39A4, CDC14C, TESMIN, ATF6, RPS6KA4, POU3F4, CDH6, PARP8, SLC6A10P, PDE6G, CACNB4, SLC27A6, ST13, CYP3A43, CSAD, MAPT, POP7, FBXO27,
IFI16, ROCK1, PLCB2, INSRR, CAPN9, WT1, PA2G4, LOC652119, ZNF16, FBXO17, STK32A, MMP2, NME4, CCL14, CYP8B1, MELTF, FAHD1, SNAPC1, TAS1R1, MAP3K7, DECR1, HNMT, SLC25A23, ARSJ, PDHA1,
RGS9, PLEKHG3, GRB10, ADRM1, DNA2, PIK3R6, PGM5, ITGA7, COL14A1, SOX5, ELAVL2, ZFX, DNMT1, CABLES1, EDA, POR, WNT4, TRIM50, SHBG, ERCC8, ZNF426, TRPV6, PAPPA, KYNU, DSCAM,
CDH13, USP18, CEPT1, DCLRE1C, ETV6, UBXN8, TNFSF11, FH, NFYB, OSR1, TRIM7, PRKAR2A, BRAF, SLC35H1, RNF146, CNOT7, PCDHB5, SLC10A2, EFNB2, WFDC11, PRB4, FBP2, HMGCS2, TPK1, ZNF362,
EGFL6, BRSK2, MORC1, BCL2L1, TMX3, MYO3A, BCR, GPBAR1, POLE2, LYAR, OR2G2, LIPE, LPP, TCEAL1, PAX9, API5, ACOX3, SLC6A8, MFN1, LIPH, GOLGA4, WDR54, RNH1, SOCS4, ATN1,
ELP1, RAB19, A2ML1, PDHB, ZBTB3, OR7E5P, TUSC3, RWDD2A, ZNF439, SLC25A4, HSDL1, CD58, TAS2R10, PPP1R2, CXCL1, IVNS1ABP, SLC37A2, HSP90B1, GABRB3, IL17RB, IRF8, TNKS, ZNF611, NAALAD2
